Organism: Homo sapiens
Source: miEAA, NPInter precursor

microRNAs (4):
hsa-mir-122, hsa-mir-29c, hsa-mir-320a, hsa-mir-411

microRNA set: SEC23A
